Organism: Mus musculus
Source: Enrichr library MGI Mammalian Phenotype Level 4 2024
Set type: genes associated with a phenotype
Resource: http://www.informatics.jax.org/

Genes (21):
- Myd88 (myeloid differentiation primary response gene 88)
- Htr2a (5-hydroxytryptamine (serotonin) receptor 2A)
- Elf3 (E74-like factor 3)
- Sav1 (salvador family WW domain containing 1)
- Esr2 (estrogen receptor 2 (beta))
- Smtn (smoothelin)
- Tm6sf2 (transmembrane 6 superfamily member 2)
- Agr2 (anterior gradient 2)
- Epcam (epithelial cell adhesion molecule)
- Pitpna (phosphatidylinositol transfer protein, alpha)
- Muc2 (mucin 2)
- Ush1c (USH1 protein network component harmonin)
- Tgfb1 (transforming growth factor, beta 1)
- Myo5b (myosin VB)
- Atp8a2 (ATPase, aminophospholipid transporter-like, class I, type 8A, member 2)
- Tcf7l2 (transcription factor 7 like 2, T cell specific, HMG box)
- Atp5if1 (ATP synthase inhibitory factor subunit 1)
- Thra (thyroid hormone receptor alpha)
- Il10 (interleukin 10)
- Tlr2 (toll-like receptor 2)
- Cldn15 (claudin 15)

Gene set: Abnormal Enterocyte Morphology MP:0000479
